Organism: Homo sapiens
Source: Harmonizome dataset TISSUES Text-mining Tissue Protein Expression Evidence Scores
Set type: tissue
Association: protein-tissue associations from automated text-mining of biomedical literature
Measurement: association by text-mining

Genes (74):
ITLN2 GAL3ST4 GAL3ST3 AKIRIN2 PLA2G4C SLC30A5 SPRR2A RETNLB ST3GAL4 MS4A3 ALDH4A1 MUC3A SLC39A4 AQP10 CCL20 SLC28A1 GAL3ST1 LCT SLC30A1 SLC6A7 AKR7A2 SI STING1 SLC3A2 DCLK1
ADRA2C AGR2 MAVS NHERF2 ITLN1 ALPG ALPL ALPP MIP REG3A CDX1 SLC9A3 ARG2 DDC SLC3A1 ANPEP ISG15 MIF DNAH8 S100G CSN1S1 CCL13 PYY SLC1A5 RETN
ACP3 CD79A MUC2 NHERF1 CD99 ADRA2A DSG1 VIP TPM3 JAG2 LGR5 ADSL JUP RIGI GOT2 PCNA NPY AQP3 SLC30A2 ACE2 TSLP APOA2 HSD11B1 SPP1

Gene list: jejunal epithelium
